Organism: Drosophila melanogaster
Source: Alliance of Genome Resources disease annotations
Evidence codes: IEA electronic annotation

Associated genes (1):
- Cul3 (Cullin 3): implicated via orthology, IEA based on CUL3 (Hsa)

Disease: neurodevelopmental disorder with or without autism or seizures
An autosomal dominant intellectual developmental disorder characterized by global developmental delay apparent in infancy, impaired intellectual development, and speech delay. Some patients develop seizures, and may show regression after onset of seizures that has material basis in heterozygous mutation in the CUL3 gene on chromosome 2q36.
Identifier: DOID:0061147
Synonyms: NEDAUS
Parent terms: is a autosomal dominant intellectual developmental disorder; is a syndrome
